Organism: Xenopus laevis
Source: Gene Ontology annotations
Aspect: biological process
Evidence codes: ISS sequence or structural similarity

Genes annotated directly: acts upstream of or within, ISS (4):
hook2.L, hook3.S, aktip.S, aktip.L

Further genes annotated to more specific terms (1):
vcp.S

GO term: endosome to lysosome transport
The directed movement of substances from endosomes to lysosomes.
Identifier: GO:0008333
Parent terms: is a lysosomal transport; is a vesicle-mediated transport
Child terms with annotated genes: endosome to lysosome transport via multivesicular body sorting pathway (1)
